zgc:172075
Danio rerio, FishEnrichr library GO Biological Process 2018

Set type: genes annotated to a Gene Ontology biological process

Genes (53):
arf6a, arl4d, cplane2, dnajc27, lamtor2, lamtor3, LOC100005038, rab10, rab13, rab14, rab14l, rab15, rab20, rab23, rab24, rab25a, rab25b, rab27a, rab27b, rab2a, rab30, rab31, rab36, rab38b, rab38c,
rab41, rasef2, sar1b, seh1l, sept2, septin3, septin6, septin8a, septin8b, septin9a, septin9b, si:ch211-266k8, si:ch211-285c6, si:ch73-278m9, si:dkey-16l2, stx2a, stx2b, stx3a, tm9sf4, vps26bl, vps29, vps35, wipi1, wipi2, wnt11,
zgc:195077, zgc:63587, zgc:77650
